# resistance to chemicals: normal (fluconazole)

Organism: Nakaseomyces glabratus CBS 138
Source: Candida Genome Database phenotype annotations

Genes whose perturbation gives this phenotype (6):
- GAL11B: null, haploid, classical genetics PMID:21131438
- GEM1 (ERMES complex Ca(2+)-binding regulatory GTPase GEM1): reduction of function, haploid, classical genetics, mutant protein rescues the null mutant resistance to FLC PMID:36836353
- HAP1A: null, haploid, classical genetics PMID:39440948
- KRE5 (Kre5p): repressible, haploid, classical genetics, under repressive conditions PMID:27548283
- MDM12 (ERMES complex subunit MDM12): null, haploid, classical genetics, resistance WT at both 30 deg and 37 deg PMID:36836353
- MDM34 (ERMES complex subunit MDM34): null, haploid, classical genetics, resistance WT at both 30 deg and 37 deg PMID:36836353

Parent terms: is a resistance to chemicals: normal
